Phenotype: abnormally ventralized embryo
Species: Xenopus laevis
Database: Xenbase phenotype annotations
Description: Abnormal(ly) ventralized of embryo (Temporary definition).
Identifier: XPO:0115386

Genes whose perturbation gives this phenotype (12):
- pias4.S (protein inhibitor of activated STAT 4 S homeolog): mRNA injection PMID:15496439
- wnt16.L (Wnt family member 16 L homeolog): mRNA injection PMID:27147711
- ctnnb1.S (catenin beta 1 S homeolog): morpholino injection PMID:21215263
- lif.S (LIF, interleukin 6 family cytokine S homeolog): mRNA injection PMID:30578761
- tcf3.S (transcription factor 3 S homeolog): mRNA injection PMID:10549281
- smad2.L (SMAD family member 2 L homeolog): mRNA injection PMID:15496439; morpholino injection PMID:21215263
- ctnnb1.L (catenin beta 1 L homeolog): morpholino injection PMID:21215263
- tcf3.L (transcription factor 3 L homeolog): mRNA injection PMID:10549281
- lif.L (LIF, interleukin 6 family cytokine L homeolog): mRNA injection PMID:30578761
- wnt16.S (Wnt family member 16 S homeolog): mRNA injection PMID:27147711
- smad2.S (SMAD family member 2 S homeolog): mRNA injection PMID:15496439; morpholino injection PMID:21215263
- pias4.L (protein inhibitor of activated STAT 4 L homeolog): mRNA injection PMID:15496439
